# PMC10854812__F9

Organism: Homo sapiens
Source: Harmonizome dataset PFOCR Pathway Figure Associations 2024
Set type: pathway
Association: protein-pathway associations extracted from figures in published literature
Measurement: association by literature curation

Downstream effectors of RTK-mediated pathways and their biological consequences (Pathway Figure Optical Character Recognition, )

Genes (11):
- PTEN (phosphatase and tensin homolog)
- BCL2 (BCL2 apoptosis regulator)
- XIAP (X-linked inhibitor of apoptosis)
- DEPTOR (DEP domain containing MTOR interacting protein)
- SGK1 (serum/glucocorticoid regulated kinase 1)
- MDM2 (MDM2 proto-oncogene)
- GRB7 (growth factor receptor bound protein 7)
- BRAF (B-Raf proto-oncogene, serine/threonine kinase)
- GSK3B (glycogen synthase kinase 3 beta)
- NRAS (NRAS proto-oncogene, GTPase)
- GRB2 (growth factor receptor bound protein 2)

Study: PMC10854812
Link: https://pfocr.wikipathways.org/figures/PMC10854812__F9.html
